GO0000275 mitochondrial proton transporting atp synthase complex catalytic core f 1
Homo sapiens, miEAA, miRWalk GO mature

microRNAs (15):
- hsa-miR-100-5p
- hsa-miR-1229-3p
- hsa-miR-1301-3p
- hsa-miR-149-5p
- hsa-miR-16-5p
- hsa-miR-18a-3p
- hsa-miR-23a-3p
- hsa-miR-23b-3p
- hsa-miR-26a-5p
- hsa-miR-30b-5p
- hsa-miR-3181
- hsa-miR-615-3p
- hsa-miR-877-3p
- hsa-miR-92a-3p
- hsa-miR-99a-5p
